# mitochondrial envelope

Organism: Saccharomyces cerevisiae
Source: YeastEnrichr library Cellular Component AutoRIF
Set type: genes linked to the term through PubMed papers that mention both

Genes (64):
ACP1 ATG39 ATG40 ATM1 AVT5 CHC1 CHO2 CYT1 DIT1 DIT2 GLT1 HSP30 HTB1 HTB2 IMA1 IMA2 IMA4 IMA5 KAP123 KAR2 LDB16 LOS1 MCA1 MRH1 NVJ1
PAH1 PDR1 PDR3 PEP4 PKC1 PPX1 PSE1 PTC7 SCO1 SEC1 SEC11 SEC12 SEC14 SEC17 SEC18 SEC2 SEC21 SEC4 SEC6 SEC63 SEC65 SEC7 SEI1 SEN15 SEN2
SEN34 SEN54 SEY1 SIR3 SLA2 TOM20 TRM1 VAC8 VAM3 VMA1 VMA5 VPS28 VPS8 YRO2
